Soquelitinib
Homo sapiens, Probes & Drugs

Targets (4):
- BTK (Bruton tyrosine kinase): biochemical pActivity 7.26
- ITK (IL2 inducible T cell kinase): inhibitor; biochemical pActivity 8.0
- JAK3 (Janus kinase 3): biochemical pActivity 6.26
- TXK (TXK tyrosine kinase): biochemical pActivity 7.26
